GO term: demethylase activity
Species: Xenopus tropicalis
Database: Gene Ontology annotations
Description: Catalysis of the removal of a methyl group from a substrate.
Identifier: GO:0032451
Parent terms: is a catalytic activity
Child terms with annotated genes: sterol 14-demethylase activity (1); DNA demethylase activity (4); oxidative RNA demethylase activity (4); protein demethylase activity (29)
Aspect: molecular function
Evidence codes: IBA biological aspect of ancestor

Genes annotated directly (2):
- alkbh4 (alkB homolog 4, lysine demethylase): enables, IBA
- mmachc (metabolism of cobalamin associated C): enables, IBA

Further genes annotated to more specific terms (35):
kdm8, kdm1a, kdm2b, kdm3a, kdm4b, jmjd1c, phf8, kdm1b, kdm4a, kdma5l, alkbh3, kdm3b, phf2, alkbh5, cyp51a1, kdm5c, alkbh1, kdm4c, LOC116406476, fbxl19, riox2, kdm6a, kdm7a, kdm5b, kdm2a,
alkbh2, kdm6b, LOC116406978, LOC116406495, jmjd6, LOC116406982, fto, kdm5a, riox1, LOC101734838
